Organism: Danio rerio
Source: Gene Ontology annotations
Aspect: molecular function
Evidence codes: IBA biological aspect of ancestor

Genes annotated directly (3):
- naa15a (N-alpha-acetyltransferase 15, NatA auxiliary subunit a): enables, IBA
- naa15b (N-alpha-acetyltransferase 15, NatA auxiliary subunit b): enables, IBA
- naa25 (N-alpha-acetyltransferase 25, NatB auxiliary subunit): enables, IBA

GO term: acetyltransferase activator activity
Binds to and increases the activity of an acetyltransferase, an enzyme which catalyzes the transfer of an acetyl group to an acceptor molecule.
Identifier: GO:0010698
Synonyms: acetyltransferase stimulator activity
Parent terms: is a enzyme activator activity
